GO term: tRNA wobble uridine modification
Species: Homo sapiens
Database: Gene Ontology annotations
Description: The process in which a uridine at position 34 of a tRNA is post-transcriptionally modified. The wobble nucleoside of the tRNA sequence  (position 34) corresponds to the first position of the anticodon.
Identifier: GO:0002098
Parent terms: is a tRNA wobble base modification
Child terms with annotated genes: tRNA wobble position uridine thiolation (6); tRNA wobble base 5-methoxycarbonylmethyl-2-thiouridinylation (3); mitochondrial tRNA wobble uridine modification (3)
Aspect: biological process
Evidence codes: IBA biological aspect of ancestor; IDA direct assay; IEA electronic annotation; IMP mutant phenotype; NAS non-traceable author statement

Genes annotated directly (15):
- ALKBH8 (alkB homolog 8, tRNA methyltransferase): involved in, IDA PMID:20123966; IDA PMID:21285950; IMP PMID:31079898; IBA; 1 more
- CTU1 (cytosolic thiouridylase subunit 1): involved in, NAS PMID:19017811; IEA
- CTU2 (cytosolic thiouridylase subunit 2): involved in, NAS PMID:19017811; IEA
- ELP1 (elongator acetyltransferase complex subunit 1): involved in, NAS PMID:27847465; IEA
- ELP2 (elongator acetyltransferase complex subunit 2): involved in, NAS PMID:27847465; IEA
- ELP3 (elongator acetyltransferase complex subunit 3): involved in, NAS PMID:27847465; IDA PMID:29415125
- ELP4 (elongator acetyltransferase complex subunit 4): involved in, NAS PMID:27847465; IEA; IBA
- ELP5 (elongator acetyltransferase complex subunit 5): involved in, NAS PMID:27847465; IEA
- ELP6 (elongator acetyltransferase complex subunit 6): involved in, NAS PMID:27847465; IEA
- GTPBP3 (GTP binding protein 3, mitochondrial): involved in, IBA
- KTI12 (KTI12 chromatin associated homolog): involved in, IBA
- MOCS3 (molybdenum cofactor synthesis 3): involved in, IDA PMID:19017811; IEA
- TRMT112 (tRNA methyltransferase activator subunit 11-2): involved in, IDA PMID:20123966
- TRMT9B (tRNA methyltransferase 9B (putative)): involved in, IBA
- URM1 (ubiquitin related modifier 1): involved in, IMP PMID:19017811; IEA

Complexes and other annotated entities (2):
- ALKBH8 (alkB homolog 8, tRNA methyltransferase): involved in, IDA PMID:20123966; IDA PMID:21285950; IMP PMID:31079898; IBA; 1 more
- Elongator holoenzyme complex: involved in, NAS PMID:27847465

Further genes annotated to more specific terms (4):
- TRMU (tRNA mitochondrial 2-thiouridylase)
- DPH3 (diphthamide biosynthesis 3)
- MPST (mercaptopyruvate sulfurtransferase)
- MTO1 (mitochondrial tRNA translation optimization 1)
